MTA1
Homo sapiens, Enrichr library huMAP

Set type: proteins that physically interact with the named protein or belong to its complex
Resource: http://proteincomplexes.org/

Genes (11):
- GATAD2B (GATA zinc finger domain containing 2B)
- CHD4 (chromodomain helicase DNA binding protein 4)
- GATAD2A (GATA zinc finger domain containing 2A)
- CDK2AP1 (cyclin dependent kinase 2 associated protein 1)
- RBBP7 (RB binding protein 7, chromatin remodeling factor)
- KPNA3 (karyopherin subunit alpha 3)
- MTA3 (metastasis associated 1 family member 3)
- ZNF521 (zinc finger protein 521)
- MBD3 (methyl-CpG binding domain protein 3)
- ZBTB2 (zinc finger and BTB domain containing 2)
- MBD2 (methyl-CpG binding domain protein 2)
